# linear skin defects with multiple congenital anomalies 1

Organism: Homo sapiens
Source: Alliance of Genome Resources disease annotations
Evidence codes: IAGP association of genotype and phenotype

A syndromic microphthalmia characterized by unilateral or bilateral microphthalmia and linear skin defects on the face and neck in females and in utero lethality in males that has material basis in heterozygous or hemizygous mutation in the HCCS gene on chromosome Xp22.2.

Associated genes (1):
- HCCS (holocytochrome c synthase): implicated, IAGP

Identifier: DOID:0111808
Synonyms: LSDMCA1; MCOPS7; microphthalmia, dermal aplasia, and sclerocornea; microphthalmia-dermal aplasia-sclerocornea syndrome; microphthalmia with linear skin defect syndrome; microphthalmia with linear skin lesions syndrome
Parent terms: is a X-linked dominant disease; is a syndromic microphthalmia; is a MLS syndrome
